# poor circulation

Organism: Mus musculus
Source: Mouse Genome Informatics, Mammalian Phenotype annotations of single-gene genotypes

insufficient movement of blood throughout the body, often manifesting in cold and/or pale skin

Genes whose perturbation gives this phenotype (19):
- Arv1 (ARV1 homolog, fatty acid homeostasis modulator): Arv1<tm1.2Radr>/Arv1<tm1.2Radr> PMID:26479315
- Avpr1a (arginine vasopressin receptor 1A): Avpr1a<tm1Gzt>/Avpr1a<tm1Gzt> PMID:16682631
- Braf (B-Raf proto-oncogene, serine/threonine kinase): Braf<tm1Zim>/Braf<tm1Zim> PMID:9207797
- Ccm2 (cerebral cavernous malformation 2): Ccm2<Gt(RRG051)Byg>/Ccm2<Gt(RRG051)Byg> PMID:19151728; Ccm2<tm1.1Kwhi>/Ccm2<tm1.1Kwhi> PMID:19151728
- Csk (c-src tyrosine kinase): Csk<tm1Sor>/Csk<tm1Sor> PMID:7685657
- Dll4 (delta like canonical Notch ligand 4): Dll4<tm1Jrt>/Dll4<+> PMID:15466159
- Erbb2 (erb-b2 receptor tyrosine kinase 2): Erbb2<tm1Gne>/Erbb2<tm1Gne> PMID:9362461
- Erbb3 (erb-b2 receptor tyrosine kinase 3): Erbb3<tm1Gne>/Erbb3<tm1Gne> PMID:9362461
- Fendrr (Foxf1 adjacent non-coding developmental regulatory RNA): Fendrr<tm1Bgh>/Fendrr<tm2Bgh> PMID:23369715
- Hand2 (heart and neural crest derivatives expressed 2): Hand2<tm1Dsr>/Hand2<tm1Dsr> PMID:10804186
- Lama4 (laminin, alpha 4): Lama4<tm1Ktry>/Lama4<tm1Ktry> PMID:16204254
- Mapk14 (mitogen-activated protein kinase 14): Mapk14<tm1Nbr>/Mapk14<tm1Nbr> PMID:10949032
- Nkx2-5 (NK2 homeobox 5): Nkx2-5<tm1Wehi>/Nkx2-5<tm1Wehi> PMID:7628699
- Nrg1 (neuregulin 1): Nrg1<tm1Gne>/Nrg1<tm1Gne> PMID:9362461
- Pkp2 (plakophilin 2): Pkp2<tm1Wbm>/Pkp2<tm1Wbm> PMID:15479741
- Samd1 (sterile alpha motif domain containing 1): Samd1<tm1Pfi>/Samd1<tm1Pfi> PMID:36810619
- Slc8a1 (solute carrier family 8 (sodium/calcium exchanger), member 1): Slc8a1<tm1Sjc>/Slc8a1<tm1Sjc> PMID:11344090; Slc8a1<tm1Yin>/Slc8a1<tm1Yin> PMID:10967099
- Smad6 (SMAD family member 6): Smad6<tm1Glvn>/Smad6<tm1Glvn> PMID:10655064
- Tfpi (tissue factor pathway inhibitor): Tfpi<tm1Gjb>/Tfpi<tm1Gjb> PMID:9819035

Identifier: MP:0001633
Parent terms: is a abnormal blood circulation
